Gene set: outflow tract morphogenesis
Species: Danio rerio
Database: FishEnrichr library Phenotype GeneRIF
Set type: genes linked to the term through PubMed papers that mention both

Genes (9):
nkx2-5 tbx1 notch1b cfap53 isl1a ltbp3 nkx2.7 igf2a bmp4
